Organism: Homo sapiens
Source: DisGeNET, all sources
Class: Neoplastic Process

Score below 0.1, mostly text-mined (30):
KLK3, TYR, ALB, ERBB2, FOLH1, PLAG1, PROS1, NPEPPS, PSAT1, BRCA1, BRAF, BTF3P11, HAPLN1, EDN1, EGFR, FGFR1, MAOA, MC1R, RAB8A, MMP3, MMP13, NOTCH3, NRAS, TNFRSF11B, SDC1,
SPARC, TP53, PSCA, TNFSF11, CD274

Disease: Metastatic Malignant Neoplasm in the Viscera
UMLS: C4725861
